microRNA set: co-translational protein modification (GO:0043686)
Species: Homo sapiens
Database: miEAA, GO Annotations indirect mature

microRNAs (79):
hsa-miR-3120-5p hsa-miR-16-5p hsa-miR-543 hsa-miR-7162-5p hsa-miR-6501-3p hsa-miR-10a-5p hsa-miR-4425 hsa-miR-4522 hsa-miR-411-5p hsa-miR-4755-3p hsa-miR-450b-3p hsa-miR-3667-5p hsa-miR-508-5p hsa-miR-6781-5p hsa-miR-4524a-3p hsa-miR-328-3p hsa-miR-383-3p hsa-miR-3187-3p hsa-miR-4432 hsa-miR-661 hsa-miR-6877-5p hsa-miR-6512-3p hsa-miR-766-3p hsa-miR-372-5p hsa-miR-6510-3p
hsa-miR-382-5p hsa-miR-5089-5p hsa-miR-4284 hsa-miR-2115-5p hsa-miR-7977 hsa-miR-6832-3p hsa-miR-3977 hsa-miR-4701-5p hsa-miR-211-5p hsa-miR-6773-5p hsa-miR-204-5p hsa-miR-197-3p hsa-miR-29b-1-5p hsa-miR-6728-5p hsa-miR-2276-5p hsa-miR-3664-5p hsa-miR-6824-3p hsa-miR-484 hsa-miR-371b-5p hsa-miR-939-3p hsa-miR-6720-5p hsa-miR-6724-5p hsa-miR-124-3p hsa-miR-4696 hsa-miR-3143
hsa-miR-3679-3p hsa-miR-769-3p hsa-miR-6888-3p hsa-miR-23a-3p hsa-miR-4486 hsa-miR-6832-5p hsa-miR-616-5p hsa-miR-10b-5p hsa-miR-516b-3p hsa-miR-15b-5p hsa-miR-516a-3p hsa-miR-373-5p hsa-miR-3938 hsa-miR-4668-5p hsa-miR-4524b-3p hsa-miR-6729-5p hsa-miR-6764-3p hsa-miR-4435 hsa-miR-4649-5p hsa-miR-3613-3p hsa-miR-6849-3p hsa-miR-371a-5p hsa-miR-588 hsa-miR-539-5p hsa-miR-6823-5p
hsa-miR-548s hsa-miR-451b hsa-miR-24-3p hsa-miR-6513-5p
